Organism: Mus musculus
Source: Enrichr library Allen Brain Atlas
Set type: genes expressed above or below the brain average in a brain structure
Resource: http://www.brain-map.org/

Up-regulated or higher (301):
Etaa1, Cimap1a, Rps6kb1, Rnaseh2a, Stambpl1, Dmrt3, P2ry2, Krt13, Gpr84, Irgc, Lsm2, Grin3b, Traip, Mageb16, Zfand5, Ccdc77, Tspan32, Fbxw10, OR7C2, Sack1e, Ddit4l, Pglyrp2, Akna, Cep290, TPD52L3,
Sass6, Ints2, Tcf15, Fermt3, Ptpmt1, Cd55, Adam2, Oma1, Ascl2, Sowahd, Rftn2, Ccrl2, Tlx1, Gpc2, Wdr59, Meltf, Sla2, Samd11, Slc10a4, Gphn, Peli3, Gjb5, KIAA1919, SI, Slc9a8,
Med31, Prss37, Vars1, Fam171a2, Bambi, Itpr3, Icam4, Ccdc126, Trib3, Cisd2, Rbak, SLC22A24, Acoxl, Gbgt1, Pla2g4a, Timm50, Lmo1, Mlana, Fance, C8ORF4, Rhbdf2, Ptcd2, Hibch, Cst8, Rpl12,
Snip1, Cd302, Or11h6, Gtf3c5, Ppl, Gpt, Dpagt1, Wnt5b, Rnf111, Lmbr1l, Orc5, Pus7l, Tlr7, CST9L, Spr, Tmed1, Hspb1, Ube2f, MS4A6A, Smurf1, Tsen15, Mmp11, Pappa, Slamf7, Rcbtb2, Mapkap1,
Ppfia1, Pfn3, C6ORF211, Dbp, Trdn, Dnai7, Slc44a3, Hars1, Hspb2, Sync, Slamf9, Nup42, Adcy4, Pfdn1, Taf6l, Pcdhgb5, Esyt1, Thg1l, Tspo2, Snx8, Slc45a3, Agps, Itga3, Yipf6, Foxi3,
Samd3, Caskin2, Trim42, Alkbh4, Kctd10, Adam19, Tmem245, Fbxl18, Proc, Xkr9, Fgd6, Epc2, Tmem207, Tmem125, Ankrd49, Unc119, Rwdd2b, Crygb, Nit2, Vav1, Jak1, Tasp1, Pard6g, Gen1, Nrg4,
Fancc, Exosc3, Prune2, Retsat, Cacybp, Nutf2, Usp25, Vangl2, Itga1, Pafah2, Mia2, Cmtm3, Nek5, Emg1, Ocm, Cd151, Gsc, Ccl28, Rtp1, Accs, Pcdhb2, Gbx2, Matn1, Slc33a2, Tmcc3,
Lck, Tmem150b, Ccs, UGT1A3, Nectin4, Tlr3, Nr1i3, Cpvl, Evi2a, A4galt, Bfar, Fbn2, Sarm1, Bcl7b, Ppig, Mypn, Nudt7, Kcnq4, Efcab7, Fgr, Hsd3b2, Pstpip1, N4bp2, Reep4, Eefsec,
Fars2, Slc18a3, Osbpl6, Trex2, Slc6a4, Adcy7, Pip, Lca5l, Erich1, Gmds, Pwwp3b, Nck1, Utp6, Lap3, Mettl14, Shroom1, Kcne4, Mtap, Mthfd2, APOBEC3B, Gfap, Bub1, Apobec4, Ano7, Elovl3,
Aldh1l2, Zcwpw2, Gstm4, Il1rl1, Cdx4, Hscb, Calcb, Khk, Amdhd2, Pomt1, Sbno2, Scn9a, Fcgr2b, Plau, Spdya, Ccr3, C10ORF10, Nuak1, Fscn3, Hspb8, Rassf9, Slc18a1, Ifngr2, Nup43, Gins4,
Garin2, Ints9, Agmat, Adat2, Zfp511, Tm4sf4, Htr3b, Ung, Prap1, Rarres1, Shisa4, G6pc2, Cgrrf1, Pdgfd, Cdkal1, B3gnt8, Rsu1, Trim68, Ppp2r2b, Cav1, Myo10, Plcd4, Urb1, Lgals1, Saxo6,
Mrpl12, Spata16, Nsun3, Ryk, Dcaf10, Irak3, Clec4a2, Tap1, Tmem219, Kcnj14, Isl1, Krt25, Stk32a, Popdc3, Rxrb, Klhl15, Nme6, Itgb1bp2, Golt1a, Agr2, CCT8L2, Pacrg, Eaf2, Shh, Mageb1

Down-regulated or lower (300):
Tmem52, Nlgn2, Fxr1, Elf1, Trpc3, Bbx, Efnb1, Ptpn5, Stau2, Celf4, Ssna1, Lin7c, Txndc12, Srp68, Mea1, Zfp207, Arfgap2, Cbll1, Dpy19l3, Npas2, Arl6ip5, Tnfaip3, Themis, Nlrc4, Kynu,
Safb, Itch, UTP14C, Cstf2, Tet2, Nr2c2, Gas2l1, Bloc1s2, Ccdc90b, Tcfl5, Cnot3, Gsx1, Ctsg, Mc3r, Gnai2, Mansc1, Clp1, Cdk17, Wfdc1, Zranb1, Igsf8, Snx4, Ilf3, Stag3, Rab11b,
Samd12, Rarg, Cpxm2, Dtx1, Adsl, Fuca1, Frmpd2, Aplp2, Arhgap44, Rangap1, Pea15a, Ak4, Zmym4, Ubr4, Shank2, Myo1b, Tef, Snap47, Tmprss4, Slc26a7, Rxrg, Esr2, Nell2, Nktr, Fxyd5,
Psme3ip1, Ncapg, Zer1, Clk4, Cntnap3, Stx5a, Ppic, Camk2b, Pcdhga7, Ark2c, Birc6, Tssc4, Tmem200a, Gap43, Usp29, Grik1, Ocln, Rnase10, Dctn4, Armc10, Cyc1, Khdrbs1, Ddx5, Nprl3, Cdc16,
Zmynd8, Ncoa3, Lcn6, Senp2, Vrk1, Casp2, Lefty2, Sgsm2, Imp3, Cacna2d1, Nrarp, Pprc1, Zfp865, Anks3, Lrrc15, Fam120c, Drap1, Zcchc18, Set, Krt6b, Slc46a2, Acox1, Slco2a1, Dus4l, Cxadr,
Tollip, Sap130, C5ORF34, Ssr4, Nmnat2, Lingo2, Slc1a6, Syngr3, Ppp1r11, Dner, Fmnl3, Hyou1, Galnt14, Atp6v0a2, Get1, Rd3, Cdc42ep4, Alpk3, Ywhag, Ppp2r2c, Slc2a13, LOC102288414, Serpina7, Hnrnpl, Pcmtd2,
Ereg, Tmub2, Taf6, Zmym3, Myod1, Casd1, Cert1, Mtrf1l, Mpped2, Nedd8, Nhlrc2, Sncb, Spef1, Lca5, Ak1, Zw10, Scrn1, Tmem212, Cpsf7, Crx, Lamb1, Fyb1, C8ORF76, Rab33a, Rhbdl1,
Tfap2c, Gria1, Sergef, Fbxl5, Cnot10, Spred2, Lamp3, Clpx, Gdf1, Srsf3, Ip6k1, Fam81b, Kprp, Col25a1, Alox15, Ppp1r1b, Tmem201, Rpl31, Mdga1, C6ORF15, Mta1, Eif5a, Sh2b1, Fam117b, Smarcc2,
Zfp664, INS, Spg21, Daxx, Styxl2, Bex4, Chchd3, Mdm4, Ccdc47, Btg1, Lrrc8d, C6ORF222, F8, Uba2, Mmp16, Selenom, Prpf38b, Osgep, Rab3c, Adarb2, Otoa, Ctsh, Nlgn3, Tob1, Ggnbp2,
Fads2, Glra3, Ergic1, Bex1, Serpinb11, Vhl, Atp6v0b, Snx30, Ilk, Actn2, Gabbr1, Sv2a, Opn4, Syn1, Zfp12, Pim1, Optc, Ngrn, Spryd3, Otof, Ldha, Gk, Rnf215, Capsl, Irx1,
Helz, Klf6, Krabd3, Zfp36l1, Rpl26, Mtch1, Mpp3, Slc25a38, Fbxw4, Slc25a44, Ntm, Slc35a1, Snap29, Rgs8, Srsf2, Ttyh3, Cby1, Spen, Tdp1, Camsap2, Mrpl14, Khsrp, Mdh1, Gorasp1, Ctsf,
Nos3, Slc5a12, Unc80, Prss57, Bub3, Pgrmc1, Timp2, Rbm5, Tspoap1, Rrp15, Amn1, Ccnd1, Dbndd2, Ercc1, Tspyl1, Dnm1, Arhgef17, Tfap2d, Xkr5, Garin1b, Stk38, Ankrd46, Retreg2, Smap2, Malt1

Gene list: ventrolateral periolivary nucleus
